MRPL36 (mitochondrial ribosomal protein L36)
Homo sapiens, TFLink, small-scale evidence

Targets (2):
- MLH1 (mutL homolog 1): inferred by curator [TRRUST]; PMID 29087512, 24351291
- BARD1 (BRCA1 associated RING domain 1): inferred by curator [TRRUST]; PMID 29087512, 20451671
